Blindness, Cortical
Homo sapiens, Enrichr library DisGeNET

Set type: genes associated with a disease
Resource: https://www.disgenet.org

Genes (46):
MT-ND5, MT-TK, MT-TV, NAGA, NARS2, CACNA1D, RAB3GAP2, MT-ND1, MT-CO1, PDSS2, EMC1, MT-CO2, MT-TW, MT-TS1, SON, POGZ, CERT1, DPM1, PIGA, MT-ND6, SCN1A, TIMM8A, GRIN2D, MT-TL1, MT-TS2,
VPS11, DIAPH1, MT-TC, GNB1, RAB3GAP1, ST3GAL5, ARHGDIA, DOCK7, KAT6A, MT-TQ, ASNS, MT-TF, MT-CYB, POLG, KIF5A, MT-CO3, RAB18, NADK2, AMPD2, TBC1D20, GABRB1
